Gene set: 5-alpha-Dihydroprogesterone
Species: Homo sapiens
Database: Harmonizome dataset CTD Gene-Chemical Interactions
Link: http://ctdbase.org/detail.go?type=chem&acc=D043582
Set type: chemical
Association: gene-chemical associations by manual literature curation
Measurement: association by literature curation

Genes (12):
GSK3B, NR1I2, AKR1C3, CYP17A1, AKR1C2, AKR1C4, SRD5A1, AKR1D1, MAPT, AKR1C1, SOX10, EGR2
